GO term: iron import into the mitochondrion
Species: Bos taurus
Database: Gene Ontology annotations
Description: The process in which iron is transported from the cytosol into the mitochondrial matrix.
Identifier: GO:0048250
Synonyms: mitochondrial iron cation transmembrane transport; mitochondrial iron transport
Parent terms: is a iron ion transmembrane transport
Aspect: biological process
Evidence codes: IBA biological aspect of ancestor; IEA electronic annotation

Genes annotated directly (3):
- E1B7M3: involved in, IBA; IEA
- SLC25A28 (solute carrier family 25 member 28): involved in, IBA
- LOC523756 (solute carrier family 25, member 37): involved in, IBA; IEA
